Arthralgia
Rattus norvegicus, Rat Genome Database disease ontology annotations

Pain in the joint.

Identifier: DOID:9006065
Synonyms: Arthralgias; Joint Pain; Joint Pains; Polyarthralgia; Polyarthralgias
Parent terms: is a arthropathy; is a Pain
Evidence codes: IMP mutant phenotype; ISO sequence orthology

Genes annotated directly (41):
- Afg3l2 (AFG3 like matrix AAA peptidase subunit 2): ISO from ClinVar PMID:20725928
- Alpl (alkaline phosphatase, biomineralization associated): ISO from ClinVar PMID:25741868
- Apob (apolipoprotein B): ISO from ClinVar PMID:10388479
- Asah1 (N-acylsphingosine amidohydrolase 1): ISO from ClinVar PMID:10610716
- Bdnf (brain-derived neurotrophic factor): treatment, IMP PMID:31479064
- Clcn4 (Cl-/H+ antiporter 4): ISO from ClinVar PMID:28492532
- Col2a1 (collagen type II alpha 1 chain): ISO from ClinVar PMID:20179744
- Col5a1 (collagen type V alpha 1 chain): ISO from ClinVar PMID:25741868
- Comp (cartilage oligomeric matrix protein): ISO from ClinVar PMID:25741868
- Csf3 (colony stimulating factor 3): ISO from CTD PMID:7543699
- Dock8 (dedicator of cytokinesis 8): ISO from ClinVar PMID:25167861
- Eda (ectodysplasin-A): ISO from ClinVar PMID:16583127
- Efemp1 (EGF-like fibulin extracellular matrix protein 1): ISO from ClinVar PMID:25741868
- Eng (endoglin): ISO from ClinVar PMID:17576681
- Ercc6 (ERCC excision repair 6, chromatin remodeling factor): ISO from ClinVar PMID:25741868
- Fga (fibrinogen alpha chain): ISO from ClinVar PMID:25741868
- Gck (glucokinase): ISO from ClinVar PMID:19790256
- Hpgd (15-hydroxyprostaglandin dehydrogenase): ISO from ClinVar PMID:25741868
- Kcnd3 (potassium voltage-gated channel subfamily D member 3): ISO from ClinVar PMID:25741868
- Matn3 (matrilin 3): ISO from ClinVar PMID:25741868
- Mecp2 (methyl CpG binding protein 2): ISO from ClinVar PMID:25741868
- Mefv (MEFV innate immunity regulator, pyrin): ISO from ClinVar PMID:22995991
- Mvk (mevalonate kinase): ISO from CTD PMID:10369261
- Nlrp3 (NLR family, pyrin domain containing 3): ISO from ClinVar PMID:11687797
- Nod2 (nucleotide-binding oligomerization domain containing 2): ISO from ClinVar PMID:25741868
- Nubpl (NUBP iron-sulfur cluster assembly factor, mitochondrial): ISO from ClinVar PMID:20818383
- Pkp2 (plakophilin 2): ISO from ClinVar PMID:15489853
- Ptch1 (patched 1): ISO from ClinVar PMID:16301862
- Rnaseh2a (ribonuclease H2, subunit A): ISO from ClinVar PMID:17846997
- Satb2 (SATB homeobox 2): ISO from ClinVar PMID:25356970
- Scn2a (sodium voltage-gated channel alpha subunit 2): ISO from ClinVar PMID:25741868
- Scn5a (sodium voltage-gated channel alpha subunit 5): ISO from ClinVar PMID:17905336
- Spop (speckle type BTB/POZ protein): ISO from ClinVar PMID:25741868
- Tnfaip3 (TNF alpha induced protein 3): ISO from ClinVar PMID:25741868
- Tnfrsf13b (TNF receptor superfamily member 13B): ISO from ClinVar PMID:16007086
- Tnxb (tenascin XB): ISO from ClinVar PMID:24088041
- Trpv4 (transient receptor potential cation channel, subfamily V, member 4): ISO from ClinVar PMID:19232556
- Uba1 (ubiquitin-like modifier activating enzyme 1): ISO from ClinVar PMID:25741868
- Umod (uromodulin): ISO from ClinVar PMID:25741868
- Wnt10a (Wnt family member 10A): ISO from ClinVar PMID:24449199
- Xk (X-linked Kx blood group antigen, Kell and VPS13A binding protein): ISO from ClinVar PMID:25741868

Genes annotated directly: ISO from ClinVar (6):
Pitx2, Col4a1, Sos1, Stag1, Col3a1, Hgd
